trna modification
Homo sapiens, Harmonizome dataset GO Biological Process Annotations 2015

The covalent alteration of one or more nucleotides within a tRNA molecule to produce a tRNA molecule with a sequence that differs from that coded genetically. (Gene Ontology, GO_0006400)

Link: http://amigo.geneontology.org/amigo/term/GO:0006400
Set type: biological process

Genes (40):
AARS1, ADAT2, ALKBH8, CDK5RAP1, CDKAL1, CTU1, CTU2, DUS1L, DUS2, DUS3L, DUS4L, ELP3, FTSJ1, GTPBP3, METTL1, METTL2A, METTL2B, MOCS3, MTFMT, MTO1, NSUN2, OSGEP, OSGEPL1, PUS1, PUS3,
QTRT1, QTRT2, SSB, THG1L, TRDMT1, TRMT1, TRMT10A, TRMT13, TRMT1L, TRMT5, TRMT61A, TRMT61B, TYW5, URM1, WDR4
